# bZIP52 (AT1G06850) (part 2 of 2)

Organism: Arabidopsis thaliana
Source: AGRIS AtRegNet

DAP-seq targets, PMID 27203113, continued:
AT4G16360, AT4G16563, AT4G16580, AT4G16660, AT4G16750, AT4G16770, AT4G16810, AT4G16835, AT4G16935, AT4G16960, AT4G16970, AT4G16980, AT4G17100, AT4G17215, AT4G17280, AT4G17360, AT4G17440, AT4G17483, AT4G17486, AT4G17610, AT4G17612, AT4G17740, AT4G17760, AT4G17800, AT4G17810,
AT4G17860, AT4G17900, AT4G17990, AT4G18030, AT4G18080, AT4G18220, AT4G18380, AT4G18570, AT4G18680, AT4G18905, AT4G19080, AT4G19140, AT4G19150, AT4G19239, AT4G19370, AT4G19420, AT4G19500, AT4G19520, AT4G19610, AT4G19620, AT4G19645, AT4G19670, AT4G20200, AT4G20250, AT4G20350,
AT4G20880, AT4G21060, AT4G21065, AT4G21323, AT4G21420, AT4G21580, AT4G21705, AT4G21820, AT4G21902, AT4G21910, AT4G22290, AT4G22320, AT4G22350, AT4G22490, AT4G22592, AT4G22630, AT4G22785, AT4G22860, AT4G22960, AT4G23000, AT4G23040, AT4G23120, AT4G23390, AT4G23440, AT4G23460,
AT4G23520, AT4G23635, AT4G23720, AT4G23820, AT4G24050, AT4G24100, AT4G24265, AT4G24290, AT4G24300, AT4G24590, AT4G24710, AT4G24750, AT4G24810, AT4G24840, AT4G24860, AT4G24880, AT4G24910, AT4G24970, AT4G25090, AT4G25330, AT4G25370, AT4G25610, AT4G25830, AT4G25870, AT4G25930,
AT4G25980, AT4G26020, AT4G26210, AT4G26290, AT4G26385, AT4G26390, AT4G26488, AT4G26660, AT4G26795, AT4G26980, AT4G27100, AT4G27120, AT4G27250, AT4G27280, AT4G27340, AT4G27585, AT4G27850, AT4G27930, AT4G28010, AT4G28070, AT4G28080, AT4G28085, AT4G28088, AT4G28100, AT4G28230,
AT4G28260, AT4G28290, AT4G28400, AT4G28450, AT4G28460, AT4G28570, AT4G28890, AT4G29000, AT4G29070, AT4G29390, AT4G29400, AT4G29440, AT4G29450, AT4G29780, AT4G29970, AT4G30030, AT4G30130, AT4G30150, AT4G30330, AT4G30470, AT4G30620, AT4G30670, AT4G30680, AT4G30750, AT4G30790,
AT4G30840, AT4G30975, AT4G31000, AT4G31010, AT4G31180, AT4G31230, AT4G31280, AT4G31351, AT4G31408, AT4G31410, AT4G31420, AT4G31430, AT4G31440, AT4G31570, AT4G31880, AT4G31930, AT4G32080, AT4G32090, AT4G32120, AT4G32230, AT4G32272, AT4G32295, AT4G32330, AT4G32370, AT4G32480,
AT4G32640, AT4G32790, AT4G32800, AT4G32915, AT4G32920, AT4G32960, AT4G32970, AT4G33080, AT4G33170, AT4G33180, AT4G33390, AT4G33420, AT4G33620, AT4G33660, AT4G33670, AT4G33770, AT4G33870, AT4G33985, AT4G34220, AT4G34480, AT4G34588, AT4G34770, AT4G35025, AT4G35070, AT4G35120,
AT4G35160, AT4G35360, AT4G35510, AT4G35530, AT4G35655, AT4G35660, AT4G35690, AT4G35725, AT4G35820, AT4G35850, AT4G35980, AT4G36080, AT4G36105, AT4G36140, AT4G36150, AT4G36180, AT4G36370, AT4G36520, AT4G36590, AT4G36648, AT4G36680, AT4G36750, AT4G36860, AT4G36945, AT4G37110,
AT4G37130, AT4G37240, AT4G37553, AT4G37608, AT4G37895, AT4G38080, AT4G38100, AT4G38215, AT4G38225, AT4G38340, AT4G38401, AT4G38540, AT4G38690, AT4G38700, AT4G38780, AT4G38810, AT4G38930, AT4G38932, AT4G39040, AT4G39050, AT4G39130, AT4G39270, AT4G39360, AT4G39404, AT4G39420,
AT4G39530, AT4G39753, AT4G39870, AT4G39900, AT5G01010, AT5G01200, AT5G01250, AT5G01380, AT5G01480, AT5G01650, AT5G01660, AT5G01734, AT5G01750, AT5G01760, AT5G01890, AT5G01940, AT5G01950, AT5G02220, AT5G02530, AT5G02660, AT5G02710, AT5G02760, AT5G02890, AT5G02910, AT5G03250,
AT5G03360, AT5G03370, AT5G03380, AT5G03420, AT5G03660, AT5G03795, AT5G03900, AT5G04060, AT5G04080, AT5G04235, AT5G04267, AT5G04310, AT5G04730, AT5G04780, AT5G04781, AT5G04810, AT5G04840, AT5G04960, AT5G04970, AT5G05090, AT5G05180, AT5G05400, AT5G05520, AT5G05530, AT5G05550,
AT5G06120, AT5G06125, AT5G06270, AT5G06350, AT5G06400, AT5G06440, AT5G06520, AT5G06560, AT5G06660, AT5G06670, AT5G06970, AT5G06980, AT5G07340, AT5G07430, AT5G07620, AT5G07640, AT5G07675, AT5G07980, AT5G08110, AT5G08250, AT5G08300, AT5G08480, AT5G08570, AT5G08630, AT5G09380,
AT5G09670, AT5G09672, AT5G09720, AT5G10010, AT5G10080, AT5G10130, AT5G10200, AT5G10235, AT5G10340, AT5G10460, AT5G10504, AT5G10710, AT5G11010, AT5G11027, AT5G11070, AT5G11350, AT5G11460, AT5G11470, AT5G11475, AT5G11490, AT5G11500, AT5G11580, AT5G11600, AT5G11940, AT5G11960,
AT5G12043, AT5G12085, AT5G12340, AT5G12360, AT5G12410, AT5G12420, AT5G12880, AT5G12930, AT5G12970, AT5G13030, AT5G13100, AT5G13210, AT5G13440, AT5G13500, AT5G13560, AT5G13655, AT5G13660, AT5G13900, AT5G13940, AT5G13950, AT5G14030, AT5G14210, AT5G14230, AT5G14330, AT5G14390,
AT5G14480, AT5G14530, AT5G14580, AT5G14610, AT5G14700, AT5G14820, AT5G14840, AT5G14940, AT5G15040, AT5G15080, AT5G15180, AT5G15360, AT5G15420, AT5G15510, AT5G15620, AT5G15640, AT5G15740, AT5G15790, AT5G15810, AT5G16070, AT5G16090, AT5G16170, AT5G16200, AT5G16210, AT5G16280,
AT5G16567, AT5G16700, AT5G16720, AT5G16900, AT5G17010, AT5G17110, AT5G17280, AT5G17340, AT5G17440, AT5G17590, AT5G17600, AT5G17740, AT5G17820, AT5G18220, AT5G18407, AT5G18450, AT5G18500, AT5G18755, AT5G18900, AT5G18970, AT5G19060, AT5G19090, AT5G19110, AT5G19120, AT5G19170,
AT5G19300, AT5G19340, AT5G19670, AT5G19760, AT5G20080, AT5G20100, AT5G20290, AT5G20370, AT5G20660, AT5G20820, AT5G20840, AT5G20950, AT5G21020, AT5G21070, AT5G21105, AT5G21222, AT5G21378, AT5G21910, AT5G21960, AT5G22080, AT5G22100, AT5G22340, AT5G22490, AT5G22550, AT5G22600,
AT5G22690, AT5G22820, AT5G22870, AT5G22930, AT5G22990, AT5G23155, AT5G23180, AT5G23250, AT5G23330, AT5G23390, AT5G23400, AT5G23430, AT5G23460, AT5G23510, AT5G23575, AT5G23590, AT5G23610, AT5G23830, AT5G23840, AT5G23850, AT5G23870, AT5G23890, AT5G24050, AT5G24155, AT5G24170,
AT5G24210, AT5G24230, AT5G24240, AT5G24352, AT5G24570, AT5G24610, AT5G24620, AT5G24690, AT5G24710, AT5G24740, AT5G24940, AT5G25240, AT5G25260, AT5G25270, AT5G25280, AT5G25290, AT5G25360, AT5G25500, AT5G25560, AT5G25600, AT5G25615, AT5G25840, AT5G26015, AT5G26114, AT5G26360,
AT5G26731, AT5G26740, AT5G26760, AT5G26810, AT5G26848, AT5G26960, AT5G27020, AT5G27037, AT5G27240, AT5G27330, AT5G27810, AT5G27870, AT5G27895, AT5G27900, AT5G27920, AT5G27930, AT5G27947, AT5G27970, AT5G27980, AT5G28145, AT5G28170, AT5G28253, AT5G28410, AT5G28450, AT5G28470,
AT5G28523, AT5G28524, AT5G28545, AT5G28635, AT5G28740, AT5G28927, AT5G28940, AT5G29033, AT5G29562, AT5G30942, AT5G31412, AT5G32450, AT5G32525, AT5G33280, AT5G33350, AT5G33806, AT5G34833, AT5G34859, AT5G34965, AT5G35066, AT5G35069, AT5G35070, AT5G35090, AT5G35180, AT5G35200,
AT5G35375, AT5G35430, AT5G35525, AT5G35603, AT5G35730, AT5G35830, AT5G35860, AT5G35930, AT5G35965, AT5G35995, AT5G36160, AT5G36230, AT5G36280, AT5G37010, AT5G37130, AT5G37160, AT5G37230, AT5G37310, AT5G37350, AT5G37360, AT5G37450, AT5G37475, AT5G37520, AT5G37540, AT5G37550,
AT5G37890, AT5G37960, AT5G38030, AT5G38100, AT5G38240, AT5G38390, AT5G38580, AT5G38690, AT5G40340, AT5G40382, AT5G40450, AT5G40620, AT5G40640, AT5G40670, AT5G40790, AT5G40880, AT5G40910, AT5G40970, AT5G41130, AT5G41140, AT5G41180, AT5G41390, AT5G41580, AT5G41612, AT5G41630,
AT5G41710, AT5G41750, AT5G41760, AT5G41761, AT5G41800, AT5G41840, AT5G41860, AT5G41950, AT5G42140, AT5G42190, AT5G42203, AT5G42232, AT5G42290, AT5G42360, AT5G42620, AT5G42635, AT5G42700, AT5G42740, AT5G42955, AT5G43030, AT5G43035, AT5G43040, AT5G43535, AT5G43560, AT5G43590,
AT5G44080, AT5G44090, AT5G44255, AT5G44290, AT5G44310, AT5G44360, AT5G44380, AT5G44440, AT5G44562, AT5G44565, AT5G44582, AT5G44770, AT5G44850, AT5G45060, AT5G45210, AT5G45220, AT5G45275, AT5G45280, AT5G45320, AT5G45350, AT5G45428, AT5G45460, AT5G45475, AT5G45500, AT5G45510,
AT5G45520, AT5G45560, AT5G45590, AT5G45650, AT5G45950, AT5G46013, AT5G46040, AT5G46325, AT5G46417, AT5G46580, AT5G46890, AT5G47020, AT5G47030, AT5G47180, AT5G47380, AT5G47390, AT5G47460, AT5G47490, AT5G47590, AT5G47635, AT5G47690, AT5G47700, AT5G47830, AT5G47900, AT5G47950,
AT5G48350, AT5G48370, AT5G48490, AT5G48560, AT5G48570, AT5G48650, AT5G48660, AT5G48740, AT5G48770, AT5G48960, AT5G48970, AT5G49040, AT5G49110, AT5G49120, AT5G49138, AT5G49170, AT5G49301, AT5G49430, AT5G49500, AT5G49580, AT5G49680, AT5G49770, AT5G49900, AT5G49990, AT5G50030,
AT5G50111, AT5G50115, AT5G50136, AT5G50290, AT5G50310, AT5G50315, AT5G50335, AT5G50340, AT5G50880, AT5G50940, AT5G51000, AT5G51190, AT5G51270, AT5G51340, AT5G51420, AT5G51530, AT5G51560, AT5G51580, AT5G51670, AT5G51680, AT5G51770, AT5G51790, AT5G51795, AT5G51900, AT5G52280,
AT5G52500, AT5G52760, AT5G52882, AT5G53010, AT5G53090, AT5G53486, AT5G53500, AT5G53635, AT5G53690, AT5G53710, AT5G53940, AT5G54030, AT5G54050, AT5G54148, AT5G54240, AT5G54400, AT5G54450, AT5G54700, AT5G54860, AT5G54910, AT5G55070, AT5G55180, AT5G55530, AT5G55600, AT5G55650,
AT5G55770, AT5G55893, AT5G55896, AT5G56100, AT5G56120, AT5G56140, AT5G56325, AT5G56369, AT5G56380, AT5G56460, AT5G56610, AT5G56710, AT5G56880, AT5G56980, AT5G57060, AT5G57340, AT5G57345, AT5G57480, AT5G57580, AT5G57610, AT5G57710, AT5G57720, AT5G57950, AT5G58110, AT5G58160,
AT5G58200, AT5G58210, AT5G58340, AT5G58370, AT5G58400, AT5G58410, AT5G58412, AT5G58510, AT5G58530, AT5G58620, AT5G58660, AT5G58720, AT5G58750, AT5G59260, AT5G59616, AT5G60150, AT5G60280, AT5G60310, AT5G60390, AT5G60680, AT5G60710, AT5G61120, AT5G61140, AT5G61190, AT5G61228,
AT5G61240, AT5G61530, AT5G61910, AT5G61940, AT5G61997, AT5G62280, AT5G62420, AT5G62623, AT5G62890, AT5G62950, AT5G62970, AT5G63020, AT5G63100, AT5G63200, AT5G63270, AT5G63370, AT5G63410, AT5G63440, AT5G63460, AT5G63550, AT5G63640, AT5G63930, AT5G63940, AT5G63941, AT5G64030,
AT5G64110, AT5G64120, AT5G64230, AT5G64395, AT5G64460, AT5G64550, AT5G64552, AT5G64735, AT5G64910, AT5G64950, AT5G65300, AT5G65380, AT5G65445, AT5G65590, AT5G65740, AT5G65900, AT5G65950, AT5G66000, AT5G66052, AT5G66240, AT5G66340, AT5G66440, AT5G66500, AT5G66550, AT5G66580,
AT5G66675, AT5G66720, AT5G66770, AT5G66780, AT5G66790, AT5G66800, AT5G66980, AT5G67120, AT5G67200, AT5G67265, AT5G67290, AT5G67430, AT5G67455, ATAF2, ATB' ALPHA, ATB' BETA, ATBCAT-5, ATBFRUCT1, AtCDC48B, ATCOAE, ATCS, ATECP31, ATERDJ2B, ATERDJ3A, ATG13,
ATG18B, ATG6, ATGRIP, ATHB-15, ATIM, AtIPCS3, ATK2, ATKRS-1, ATL15, ATL3, ATL5, ATM, ATM2, ATMAP4K ALPHA1, ATMIN7, ATML1, ATN, ATPC2, ATPMEPCRD, ATPUP20, ATR, ATR1, ATR2, AtRZ-1c, ATS1,
ATS3, AtS40-3, ATSAC1, ATSDI1, ATSERAT3;1, AtSPO22, ATSPS4F, ATSUV3, ATSYTF, ATTPPA, ATU2AF35A, ATX2, AUF1, AUL1, AUR1, AVA-P4, AVP1, AZI1, B ALPHA, B73, BAG2, BAG3, BAG4, BAG7, BAM2,
BAP1, BAT5, BBX32, BCA3, BCA4, BCCP2, BEE1, BEH2, BEH3, BET10, BET9, BGAL14, BGAL8, BGAL9, BGLU16, BG_PPAP, bHLH071, BIG, BIM1, BIO1, BKI1, BLH1, BME3, BMY2, BMY3,
BON1, BON3, BOP2, BOR1, BPA1, BPEp, BRC1, BRCC36A, BRG3, BRIZ1, BRK1, BRM, BRS1, BSK1, BSK3, BSK4, BSK8, BSL1, BT2, BT4, BTS, BUB3.1, BXL2, BZIP34, BZIP53,
BZIP61, bZIP75, BZIP9, c-NAD-MDH2, C2, CAB3, CAC2, CALS1, CAM8, Cand1, CAND1, Cand2, Cand7, CARAB-AK-LYS, CASP, CAT1, CAT2, CAT3, CAT9, CAX1, CAX3, CAX5, CB5-E, CBF2, CBL,
CBL10, CBSX3, CcdA, CCR1, CCS52A2, CCT, CCX4, CDC48B, CDEF1, CDF1, CDF2, CDPK1, CDPK19, CDS2, CDT1B, CEF, CENP-C, CEP3, CER1, CER2, CER4, CER9, CESA1, CESA5, CEV1,
CFM3B, CGLD27, CHAT, CHR11, CHR17, CHR24, CHR38, CHR4, CHR5, CHX10, CHX4, cICDH, CID10, CID3, CIL, CIP1, CIP7, CIPK1, CIPK12, CIPK16, CIPK21, CIPK23, CIPK4, CKA2, CKB3,
CKL2, ckl7, CLASP, CLC-A, CLC-B, CLE17, CLE4, CLE40, CLH1, CLH2, CLL2, CLPP5, CLS, CLV3, CML11, CMT1, CMT2, CMT3, CNGC13, CNGC8, COBL11, COBL2, COBL6, COBL7, COBL8,
COL3, COL9, COR413-PM1, COR413-PM2, COR47, COV1, CPK13, CPK18, CPK26, CPK32, CPK5, CPL1, CPN20, Cpn60beta2, CPSF73-I, CPSRP54, CRB, CRCK2, CRF1, CRF10, CRF2, CRF4, CRH1, CRK, CRK10,
CRK12, CRK14, CRK23, CRK3, CRK5, CRK8, CRL, CRR2, CRR21, CRR22, CRY1, CSD1, CSD2, CSLA14, CSLB03, CSLC04, CSLC12, CSLC6, CSLE1, CSLG1, CSN6A, CSP41A, CSY2, CTC1, CTR1,
CUC1, CW9, CXE18, CYCB2;4, CYCD3;2, CYCD3;3, CYCD5;1, CYCD6;1, CYCH;1, CYCJ18, CYCP1;1, CYCP3;2, CYCP4;1, CYCT1;2, CYP51G1, CYP51G2, CYP702A2, CYP705A13, CYP705A19, CYP705A2, CYP705A25, CYP705A28, CYP705A32, CYP705A9, CYP706A3,
CYP706A5, CYP706A6, CYP708A2, CYP71, CYP710A4, CYP714A1, CYP714A2, CYP71A14, CYP71B27, CYP735A2, CYP77A4, CYP77A5P, CYP78A7, CYP81K2, CYP84A4, CYP86A4, CYP86A7, CYP86A8, CYP87A2, CYP88A3, CYP96A15, CYP97A3, CYS2, D27, D6PKL1,
D6PKL2, DAD2, DAL1, DAW1, DBE1, DCAF1, DCL2, DCP5, DDB2, ddf2, DEG6, DEK1, DER2.2, DET2, DEX1, DFL1, DGD1, DGK2, DGK6, DHDPS2, DI21, DIM1A, DJ1B, DJ1F, DL1C,
DL3, DME, DMR6, DMT2, DND1, DOF1, DOF2.4, DOR, DPE1, DR4, DREB26, DRM2, DRP3B, DRT100, DRT102, DSK2, DTA2, DUF7, DUO1, DUO3, DWF5, DXPS1, E1 ALPHA, E13L3, EBS5,
ECA3, ECIP1, ECP63, ECR1, ECT2, ECT3, ECT6, EDA10, EDA30, EDA5, EDA6, EDD1, EDL1, EDS5, EER4, EFS, EGY3, EHD1, EICBP.B, EIF2 GAMMA, EIF4G, EIL3, EIN4, EIR1, ELF7,
ELF8, ELP, emb1067, EMB1135, EMB1144, EMB1241, EMB1270, emb1381, EMB1467, EMB1674, emb1974, EMB2016, EMB2247, emb2410, emb2411, emb2458, EMB25, emb2734, emb2735, emb2737, EMB2754, EMB2756, EMB2763, EMB2765, EMB2768,
EMB2788, EMB2795, EMB3003, EMB3011, EMB3113, EMB3126, EMB3127, EMB3136, EMB3142, EMB975, EME1B, EMF1, EMF2, EML3, EMS1, ENOC, ENODL1, ENODL11, ENODL8, ENODL9, ENP, EOL2, ER-ANT1, ERA1, ERD14,
ERD6, ERDL6, ERF-1, ERF1-2, ERF11, ERF12, ERL1, ERO2, ERS1, ERS2, ESC, ESE1, ESL1, ESP, ESP4, ESR1, ETP1, EX1, EXGT-A3, EXL2, EXL3, EXL4, EXL5, EXL7, EXLA1,
EXLA3, EXO, EXO70A1, EXO70D1, EXO70E2, EXO70H1, EXPA12, EXPA5, EYE, F8H, FAB1A, FAD6, FAF2, FAF4, FAH1, FAO3, FAP2, FAR4, FAR5, FAR8, FASS, FBL17, FBX2, FED A, FEI1,
FER, FER2, FER3, FES1, FEY, Fh5, FIO1, FK, FKBP13, FLA11, FLA13, FLA18, FLA5, FLA6, FLA9, FLP, FLS2, FLS6, FMA, FMO GS-OX4, FNR1, FOLK, FP3, FPA, FRS1,
FRS11, FRS3, FRS8, FRS9, FT, FTA, FTM1, FTSH1, FTSH12, ftsh3, ftsh4, ftsh9, FTSZ2-1, FUS5, FUS9, FYPP1, FYPP3, G18E, G3Pp5, G6PD1, GA2, GA20OX5, GA2OX4, GA2OX6, GA2OX8,
GAD5, GAE1, GAE6, GALS2, GAMMA CAL1, GAMMA-H2AX, GAMMA-TIP, GAMMA-VPE, GAPCP-2, GASA1, GASA5, GASA6, GATA13, GATA2, GATA26, GATA4, GATB, GATL10, GATL3, GATL4, GATL6, GAUT13, GAUT9, GBF1, GBF2,
GBF6, GC1, GC6, GCN2, GCP2, GCS1, GCT, GDI1, GDI2, GDU1, GER3, GEX1, GFA2, GGH3, GH9B5, GH9C3, GI, GIF2, GIK, GILP, GIS2, GK-1, GlcNAc1pUT1, GLK2, GLP5,
GLR3.5, GLR5, GLT1, GMD1, GMI1, GN, GOS11, GPAT3, GPAT6, GPS1, GPX2, GPX5, GR-RBP6, GR1, GRF2, GRF7, GRF8, GRP23, GRV2, GS1, GSH1, GSL04, GSL05, GSL10, GSL11,
GSL12, GSTF7, GSTT3, GTB1, GTE2, GTE7, GTG2, GTL1, GXMT1, GYRA, HAC1, HAC12, HAC4, HAC5, HAF2, HAG1, HAL3A, HAOX1, HAT3.1, HB-1, HB2, HB25, HB31, HB33, HB40,
HBT, HCA2, HCAR, HCC2, HCF101, HCF107, HCF136, HCF173, HCF243, HD1, HDA05, HDA08, HDA15, HDA3, HDG1, HDG9, HEC3, HEMC, HEMD, HEMG2, HEN1, HERK2, HEXO1, HGL1, HGO,
HIK, HINT4, HIPP20, HIPP27, HIRA, HIT1, HK2, HK5, HKL1, HKL3, HLS1, HMA2, HMA5, HMG1, HMGA, HMGB2, HMGS, Hop1, HOS1, HPA1, HR4, Hrd1B, HSC70-1, HSFA3, HSFA6B,
HSFB2A, HSFB3, HSP17.4, HSP17.6II, HSP18.2, HSP93-III, HT1, HTA12, HUB1, HUB2, HVA22K, IAA16, IAA29, IAA32, IAA7, IAMT1, IAR4, IBM1, ICK1, ICK6, ICME-LIKE2, IDD5, IDD7, IDH-IV, IDL3,
IGMT4, IKU1, ILP1, IMPA-1, IMPA-2, IMPA-4, IMPA-5, IMPA-6, INT3, INT4, IPT1, IQD14, iqd2, iqd33, IQD7, IRE, IRX14-L, IRX9-L, ISA1, IWS2, JAL34, JAZ12, JMJ14, KAC1, KAN2,
KAPP, KAS III, KAT2, KCS15, KCS16, KCS19, KCS20, KCS3, KCS5, KCS9, KEA1, KINESIN-12B, KING1, KLCR2, KLCR3, KNAT3, KNAT4, KOR2, KP1, KT1, KT2, KU70, KUP11, KUP6, LAC17,
LAC7, LAC8, LACS4, LACS9, LAF3, LARP1a, LARP6b, LAS1, LAX2, LBA1, LBD11, LBD15, LBD35, LBO1, LCBK1, LCBK2, LCR, LCR20, LCR35, LCR48, LCR67, LCR71, LCV1, LDA, LDL2,
LDL3, LFY, LGT5, LGT8, LGT9, LHB1B1, LHCA2, LHCA3, LHCB3, LHCB6, LHY, LIG1, LINC1, LINC4, LLG1, LNG2, LNO1, LOG1, LOG2, LOG7, LOG9, LOH1, LON2, LON3, LOS4,
LOV1, LOX1, LOX3, LOX4, LOX5, LOX6, LPAT2, LpxK, LRX3, LSH1, LSH10, LSH4, LSH5, LSH6, LSH8, LSU2, LTI30, LTI78, LTP2, LTPG2, LUL3, LURE1.2, LURP1, LYC, LYK4,
MAC3B, MAF5, MAP18, MAP3KA, MAP65-1, MAP65-5, MAPKKK15, MAPKKK17, MAPKKK18, MAX2, MBD4, MBD9, MBR1, MC1, MC3, MC4, MCA1, MCM10, MCM6, MCM8, MDAR4, MDAR6, MDH, MEA, MEE16,
MEE18, MEE20, MEE22, MEE25, MEE31, MEE32, MEE44, MEE66, MEE69, MEF14, MEF22, MEKK1, MEMB12, MES1, MES10, MES6, MFP1, MFP2, MGD2, MGDC, MGP2, MGT7, MGT9, MHK, MIF2,
MIR157a, MIR157b, MIR159b, MIR161, MIR166a, MIR166b, MIR167a, MIR167b, MIR169c, MIR173, MIR390a, MIR396b, MIR398b, MIR418, MIR472, MIR822, MIR825, MIR847, MIR863, MIR867, MIRO1, MIRO2, MKK3, MKK6, MKK7,
ML1, ML3, ML4, MLO2, MLO8, MLO9, MLP-300B, MLP329, mMDH2, MMT, MOB1-like, MOM, MORF1, MOS14, MOS7, MPK1, MPK10, MPK20, MPL1, MRE11, MRH6, MRN1, mSFC1, MSH3, MSH4,
MSH6, MSH7, MSL5, MSRB6, MSRB9, MSS1, MT2A, MTHSC70-2, mtLPD1, MTM2, MTO3, MTR4, MUB2, MUB4, MUG2, MUG5, MUG6, MUG7, MUR1, MUR3, MUR4, MVD1, MYB10, MYB108, MYB11,
MYB116, MYB118, MYB121, MYB13, MYB16, MYB17, MYB23, MYB30, MYB31, MYB3R-4, MYB3R-5, MYB43, MYB47, MYB4R1, MYB58, MYB62, MYB65, MYB66, MYB70, MYB72, MYB73, MYB74, MYB77, MYB78, MYB86,
MYB93, MYBR1, NAC017, NAC046, NAC047, NAC048, NAC052, NAC058, NAC061, NAC062, NAC074, NAC076, NAC105, NAC3, NADK1, NADK2, NADP-ME1, NAK, NAM, NANA, NAT7, NAXT1, NBR1, NCED3, NCED4,
NCRK, NCS1, NDA1, NDL1, NDL3, NEF1, NEK1, NEK2, NEK6, NET1B, NET1D, NET2B, NET3A, NF-YA10, NF-YA8, NF-YB2, NF-YB5, NF-YC9, NFD6, NFU1, NFU3, NFXL1, NGA1, NGA2, NHD1,
NHX4, NHX6, NIA1, NIG, NIK1, NIP4;2, NIT1, NLM1, nMAT1, NOI, nPAP, NPGR2, NPH3, NPH4, NPSN13, NRPA2, NRPB1, NRPB2, NRT1.5, NRT1.6, NRT2.2, NRT2.3, NRT2.7, NSH3, NSN1,
NTMC2T2.1, NTMC2T5.1, NTRB, NTT, NUB1, NUC-L2, NUDT11, NUDT9, NUDX13, NUP1, NYE1, OBE1, OCT3, OCT4, OCT6, OEP80, OFP10, OLEO3, OPT1, OPT2, OPT3, OPT6, OPT7, OPT9, ORP1A,
ORP2B, OS9, OSB3, OTC, OTLD1, OTP80, OXA1, OXS2, OZF1, P1R3, P4H2, P5CR, P5CS1, P5CS2, PA2, PA200, PAA1, PAA2, PAB4, PAB6, PAB8, PAC, PAD2, PAM68, PANK1,
PANK2, PAO3, PAP1, PAP10, PAP16, PAP27, PAPS1, PAR1, PARP2, PAT2, PATL1, PBA1, PBC1, PBC2, PBF1, PBG1, PBS1, PBS3, PCN, PDE331, PDE337, PDF1, PDF1.2b, PDF2, PDH-E1 ALPHA,
PDLP2, PDV1, PECT1, PEN2, PEP, PEPKR2, PERK1, PERK13, PES1, PETE1, PEX11C, PEX12, PEX14, PEX5, PFA-DSP3, PFA-DSP5, PFD1, PFD3, PFN2, PFT1, PGL1, PGL4, PGM2, PGM3, PGR5,
PGSIP1, PHB7, PHI-1, PHO2, Phox4, PHR1, PHR2, PHS1, PHT2;1, PHT3;1, PHV, PHYC, PHYD, PHYE, PHYLLO, PI4K GAMMA 1, PID, PIN7, PIP1A, PIP2B, PIP2E, PIP3, PIP5K2, PIP5K6, PIRL4,
PIS2, PKDM7D, PKS2, PLA2A, PLC2, PLC9, PLDBETA2, PLDDELTA, PLE, PLIM2c, PLL3, PLL4, PLP1, PLP4, PLP5, PME3, PME61, PMEPCRA, PMEPCRF, PMS1, PMSR2, PMSR3, PNG1, POK1, POK2,
POLGAMMA1, POLGAMMA2, POLH, POM1, PP2-A11, PP2-A8, PP2-B11, PP2A-1, PP2A-2, PP2AA2, PP2C74, PP5.2, PPDK, PPOX, PR5K, PRAF1, PREP1, PRH75, PRHA, PRK1, PRMT10, PRMT6, PROT2, PRP3, PRP4,
PRP40A, PRPS20, PRR5, PRS, PRT6, PRXIIF, PS2, PSAF, PSBO1, PSBP-1, PSBP-2, PSK2, PSK3, PSK4, PSY1R, PTAC2, PTAC5, PTB1, PTB2, PUB14, PUB26, PUB39, PUB9, PUM1, PUM16,
PUM17, PUM3, PUP10, PUR2, PUR7, PWP2, PYL10, PYL11, PYR1, QUA3, QWRF7, RA-5, RAB18, RAB1A, RAB1C, RAB28, RAB6A, RAB7B, RAB8C, RABA1b, RABA1f, RABA2c, RABB1a, RABB1C, RABE1e,
RABG1, RABG3B, RABG3E, RABH1d, RAC3, RACK1C_AT, RAD23B, RAD23C, RAD51B, RAD52-2, RAD9, RALF23, RALFL22, RALFL4, RAN1, RAP, RAP2.6, RARE1, RAV1, RBL15, RBL6, RBOH F, RBP-DR1, RCAR3, RCD1,
RCK, RCN1, RCY1, RD26, RDUF2, RE2, RECA1, RECQ4A, RECQ4B, REF4, REF6, REP, REV1, RFC1, RFC3, RFNR2, RGD3, RGP1, RGTB2, RGXT2, RGXT3, RH1, RH8, RHA1, RHC2A,
RHD1, RHD2, RHD6, RHS13, RHS17, RHS6, RHS8, RIC1, RIC10, RIC6, RIE1, RIK, RIN1, RIN3, RING1A, RIP2, RIPK, RL2, RL4, RLK902, RLP12, RLP20, RLP37, RLP48, RLP51,
RLP7, RLP9, RLT2, RNR2A, RNS2, ROC4, ROC7, ROD1, ROP1, ROP2, ROS4, ROXY1, RPA32B, RPB5C, RPK1, RPL21C, RPL24, RPN10, RPN1A, RPP13, RPS10B, RPS4, RPSAb, RR18, RR2,
RR20, RR23, RR24, RR5, RRTF1, RSH3, RSL1, RSL2, RSL4, RST1, RSY3, RTFL12, RTFL19, RTFL2, RTFL20, RTFL8, RTM2, RUG1, RUS6, RWA2, RXW8, S6K2, SAC3B, SAC3C, SAC9,
SAD1, SAD2, SAG29, SAM-2, SAMC1, SAP18, SAR1, SAR1B, SAR3, SARD1, SAT32, SAUL1, SAY1, SBE2.2, SCE1, SCI1, SCL14, SCL28, scpl21, scpl30, scpl33, scpl40, scpl41, SCRL12, SCRL15,
SD2-5, SDF2, SDG2, SDG37, SDH1-1, SDIR1, SDP6, SDT, SEC10, SEC15A, SEC6, SECE1, SEN1, SEOa, SERK4, SFP1, SFR6, SGF29b, SGP1, SGR2, SHA, SHA1, SHB, SHH1, SHH2,
SHL1, SHM4, SHN3, SHOT1, SHP1, SHV2, SHW1, SHY2, SIG2, SIGA, SIR, SIZ1, SK 11, SK10, SK2, SK32, SK41, SK5, SKB1, SKIP16, SKIP4, sks12, sks14, sks17, SKS2,
sks4, sks9, SKU5, SLAH3, SLK1, SLK3, SLOMO, SLP2, SLP3, SLT1, SLY2, SMB, SMC2, SMG7, SMO2-1, SMT2, SMU2, SMZ, SNAP29, SNF7.1, SNL3, SNL5, SOBIR1, SOFL1, SOS4,
SP1L2, SP1L5, SPA2, SPHK2, SPL, SPL12, SPL4, SPL5, SPL8, SPP, SPP2, SPPL1, SPS1F, SPS3F, SPT, SRC2, SRF1, SRO1, SRS7, SRS8, SS2, SSP4b, STH, STM, STOP1,
STP1, STP12, STT3A, STY1, STY17, STY2, STY8, SULTR1;1, SULTR3;4, SULTR4;1, SUMO5, SUT2, SUVR1, SVB, SVR3, SVR7, SWEET10, SWEET9, SYN2, SYN4, SYP131, SYP21, SYP52, SYP71, SYTB,
TAF13, TAF2, TAF4, TAF4B, TAF5, TAF8, TAFII21, TAFII59, TAG1, TAP38, TAPX, TAT7, TBL16, TBL25, TBL30, TBL35, TBL37, TBL39, TBL8, TCH2, TCH4, TCP-1, TCP11, TCP12, TCP15,
TCP16, TCP2, TCP8, TCX2, TED4, TEJ, TEM1, TET17, TET7, TET9, TGA1, TGA6, TGA9, TH7, THE1, THH1, THI2.1, THO2, Tic22-III, TIF3C2, TIL, TIL1, TIL2, TIM17-3, TIM44-2,
TK1b, TKL, TKPR2, TLL1, TLP4, TMK1, TMM, TMT3, TOC159, TOC64-V, TOE2, TOM20-4, TOM2A, TOM3, TOP1BETA, TOP3A, TOR1, TOZ, TPD1, TPL, TPLATE, TPPG, TPPI, TPR1, TPR2,
TPR3, TPR9, TPS11, TPS7, TPS8, TPX1, TRANS11, TRM10, TRM15, TRM20, TRM25, TRM27, TRM28, TRM5, TRN1, TRO, TRX z, TRY, TSD2, TSK, TSO1, TT7, TTL, TTL2, TTL3,
TTL4, TTN1, TTN8, TUA3, TUA5, TUB5, TUB7, Tudor1, Tudor2, TWN2, TXR1, U1.5, U2.3, UBA1, UBA1A, UBC11, UBC20, UBC22, UBC23, UBC28, UBC34, UBC36, UBC6, UBP13, UBP1B,
UBP24, UBP4, UBP5, UBP7, UBP8, UBQ7, UCL1, UGD2, UGE1, UGP3, UGT73C7, UGT74D1, UGT75B1, ULT1, UMAMIT14, UMAMIT19, UMAMIT22, UMAMIT35, UNE12, UPI, URE, URH1, USP, UTR2, UVH6,
UVR8, VAD1, VAL3, VAMP714, VDAC2, VEL3, VFB2, VGD1, VGDH2, VGT1, VHA-A2, VHA-A3, VHP2;2, VIIIB, VIK, VIP4, VLN3, VLN4, VOZ1, VPS2.1, VPS28-1, VPS34, VPS41, VPS54, VPS60.1,
VSP1, WAK1, WAKL4, WAT1, WES1, WIP4, WNK3, WOX12, WOX13, WRI1, WRI4, WRKY11, WRKY21, WRKY30, WRKY31, WRKY34, WRKY35, WRKY40, WRKY47, WRKY50, WRKY54, WRKY57, WRKY70, WRKY9, XEG113,
XIG, XLG3, XPL1, XPO1B, XRN4, XTH10, XTH11, XTH15, XTH16, XTH21, XTH24, XTH30, XTH4, XTH7, XTH9, XXT4, XYL4, XYP2, YLS5, YSL2, YSL6, YSL7, YSL8, YUC11, ZAT6,
ZCF125, ZFP5, ZFP8, ZIGA4, ZIP1, ZIP2, ZIP7, ZPR1, ZR3
